chronic obstructive pulmonary disease
Caenorhabditis elegans, Alliance of Genome Resources disease annotations

An obstructive lung disease that is a chronic and progressive disorder of small airways in the lungs and that is characterized by irreversible airflow obstruction, typically identified by reductions in quantitative spirometric indices, induced forced expiratory volume at 1 second (FEV1) and the ratio of FEV1 to forced vital capacity (less than 0.7 is diagnostic of COPD). Lung volume is increased and pulmonary hypertension may occur. The pathologic changes result in the disruption of the airflow in the bronchial airways. Signs and symptoms include shortness of breath, wheezing, productive cough and chest tightness. COPD is a consequence (an end result) of chronic bronchitis, emphysema or both.

Identifier: DOID:3083
Synonyms: Chronic Airflow Obstruction; Chronic Airflow Obstructions; Chronic Obstructive Airway Disease; Chronic Obstructive Lung Disease; COAD; COLD
Parent terms: is a obstructive lung disease
Child terms with annotated genes: pulmonary emphysema (34)
Evidence codes: IEA electronic annotation

Associated genes (156):
- acr-15: implicated via orthology, IEA based on CHRNA7 (Hsa)
- ser-1: implicated via orthology, IEA based on HTR2A (Hsa)
- tns-1: marker via orthology, IEA based on TNS1 (Hsa)
- acr-16: implicated via orthology, IEA based on CHRNA7 (Hsa)
- K08B4.7 (Cystatin): marker via orthology, IEA based on CST3 (Hsa)
- nhr-23: implicated via orthology, IEA based on RORA (Hsa)
- gst-10: implicated via orthology, IEA based on GSTM1 (Hsa); IEA based on GSTM1 (Hsa), GSTP1 (Hsa)
- cpi-2 (Cystatin cpi-2): marker via orthology, IEA based on CST3 (Hsa)
- dct-1 (NIP3 homolog): marker via orthology, IEA based on Bnip3 (Rno)
- ver-3 (Tyrosine-protein kinase receptor ver-3): marker via orthology, IEA based on FLT1 (Hsa), KDR (Hsa)
- acy-2 (adenylate cyclase): implicated via orthology, IEA based on ADCY2 (Hsa)
- dach-1: implicated via orthology, IEA based on CYP2R1 (Hsa); IEA based on CYP2E1 (Hsa)
- poml-3: marker via orthology, IEA based on PON1 (Hsa)
- Y42H9AR.2 (Protein lifeguard 2): marker via orthology, IEA based on Faim2 (Rno)
- acr-8: implicated via orthology, IEA based on CHRNA5 (Hsa)
- aco-1: implicated via orthology, IEA based on IREB2 (Hsa); IEA based on IREB2 (Hsa), Ireb2 (Rno) | marker via orthology, IEA based on IREB2 (Hsa)
- ver-1: marker via orthology, IEA based on FLT1 (Hsa), KDR (Hsa)
- jnk-1: marker via orthology, IEA based on MAPK8 (Hsa)
- F56A4.3: implicated via orthology, IEA based on GSTP1 (Hsa)
- mrp-1: marker via orthology, IEA based on ABCC1 (Hsa)
- acr-10: implicated via orthology, IEA based on CHRNA7 (Hsa)
- cyp-33E1: implicated via orthology, IEA based on CYP2R1 (Hsa); IEA based on CYP2E1 (Hsa)
- xbx-6: marker via orthology, IEA based on Faim2 (Rno)
- cyp-44A1: implicated via orthology, IEA based on CYP27B1 (Hsa)
- acr-7: implicated via orthology, IEA based on CHRNA7 (Hsa)
- cyp-33C8: implicated via orthology, IEA based on CYP2R1 (Hsa); IEA based on CYP2E1 (Hsa)
- C06E8.5: marker via orthology, IEA based on LBP (Hsa)
- poml-2 (Arylesterase): marker via orthology, IEA based on PON1 (Hsa)
- sknr-1 (BZIP domain-containing protein): marker via orthology, IEA based on Nfe2l2 (Rno) | implicated via orthology, IEA based on NFE2L2 (Hsa)
- cyp-35C1: implicated via orthology, IEA based on CYP2R1 (Hsa); IEA based on CYP2E1 (Hsa)
- skpo-2: marker via orthology, IEA based on MPO (Hsa); IEA based on Mpo (Rno)
- cyp-35B3: implicated via orthology, IEA based on CYP2R1 (Hsa); IEA based on CYP2E1 (Hsa)
- hda-1: marker via orthology, IEA based on Hdac2 (Rno)
- zmp-6: marker via orthology, IEA based on Mmp1 (Rno)
- gst-41: implicated via orthology, IEA based on GSTP1 (Hsa)
- mrp-2: marker via orthology, IEA based on ABCC1 (Hsa)
- cyp-33C6 (CYtochrome P450 family): implicated via orthology, IEA based on CYP2R1 (Hsa); IEA based on CYP2E1 (Hsa)
- oct-1: marker via orthology, IEA based on Slc22a4 (Rno), Slc22a5 (Rno)
- cnp-2: marker via orthology, IEA based on MUC1 (Hsa)
- egrh-2: marker via orthology, IEA based on EGR1 (Hsa)
- mlt-7: marker via orthology, IEA based on Mpo (Rno); IEA based on MPO (Hsa)
- ced-3: marker via orthology, IEA based on Casp3 (Rno), Casp8 (Rno)
- C05C9.1: marker via orthology, IEA based on LBP (Hsa)
- cpi-1 (Cystatin cpi-1): marker via orthology, IEA based on CST3 (Hsa)
- hsp-110: marker via orthology, IEA based on HSPA4 (Hsa)
- cyp-33C2: implicated via orthology, IEA based on CYP2E1 (Hsa); IEA based on CYP2R1 (Hsa)
- cyp-33C12 (CYtochrome P450 family): implicated via orthology, IEA based on CYP2E1 (Hsa); IEA based on CYP2R1 (Hsa)
- cyp-35A1: implicated via orthology, IEA based on CYP2R1 (Hsa); IEA based on CYP2E1 (Hsa)
- cyp-35A2: implicated via orthology, IEA based on CYP2R1 (Hsa); IEA based on CYP2E1 (Hsa)
- chil-2: marker via orthology, IEA based on CHI3L1 (Hsa)
- hsp-1: implicated via orthology, IEA based on HSPA1A (Hsa)
- cyp-33D1: implicated via orthology, IEA based on CYP2E1 (Hsa); IEA based on CYP2R1 (Hsa)
- acr-25: implicated via orthology, IEA based on CHRNA7 (Hsa)
- F56A4.4: implicated via orthology, IEA based on GSTP1 (Hsa)
- cyp-34A10: implicated via orthology, IEA based on CYP2R1 (Hsa); IEA based on CYP2E1 (Hsa)
- cyp-35A5 (CYtochrome P450 family): implicated via orthology, IEA based on CYP2R1 (Hsa); IEA based on CYP2E1 (Hsa)
- cyp-33C7: implicated via orthology, IEA based on CYP2E1 (Hsa); IEA based on CYP2R1 (Hsa)
- srp-8: implicated via orthology, IEA based on SERPINA1 (Hsa), SERPINA3 (Hsa); IEA based on SERPINA3 (Hsa), SERPINE2 (Hsa) | marker via orthology, IEA based on SERPINA3 (Hsa), SERPINE1 (Hsa)
- ctl-2 (Peroxisomal catalase 1): marker via orthology, IEA based on CAT (Hsa)
- gst-23: implicated via orthology, IEA based on GSTM1 (Hsa); IEA based on GSTM1 (Hsa), GSTP1 (Hsa)
- C45B11.6: implicated via orthology, IEA based on EPHX1 (Hsa)
- cyp-35A3: implicated via orthology, IEA based on CYP2R1 (Hsa); IEA based on CYP2E1 (Hsa)
- cku-80: implicated via orthology, IEA based on XRCC5 (Hsa)
- sta-1 (Signal transducer and activator of transcription 1): marker via orthology, IEA based on Stat4 (Rno)
- K03B8.6: implicated via orthology, IEA based on MMP9 (Hsa) | marker via orthology, IEA based on MMP9 (Hsa), Mmp9 (Rno)
- let-23: marker via orthology, IEA based on EGFR (Hsa), Egfr (Rno), Erbb3 (Rno)
- adm-2: marker via orthology, IEA based on ADAM9 (Hsa) | implicated via orthology, IEA based on ADAM33 (Hsa)
- cyp-34A7: implicated via orthology, IEA based on CYP2E1 (Hsa); IEA based on CYP2R1 (Hsa)
- C32B5.7: marker via orthology, IEA based on CTSS (Hsa) | implicated via orthology, IEA based on CTSS (Hsa)
- chil-18: marker via orthology, IEA based on CHI3L1 (Hsa)
- ctl-1: marker via orthology, IEA based on CAT (Hsa)
- cyp-35A4: implicated via orthology, IEA based on CYP2E1 (Hsa); IEA based on CYP2R1 (Hsa)
- F23F12.13: marker via orthology, IEA based on Slc22a4 (Rno)
- chil-11: marker via orthology, IEA based on CHI3L1 (Hsa)
- Y46B2A.3: marker via orthology, IEA based on MUC1 (Hsa)
- srp-2: marker via orthology, IEA based on SERPINE1 (Hsa), Serpine1 (Rno) | implicated via orthology, IEA based on SERPINE2 (Hsa)
- gnrr-4: implicated via orthology, IEA based on F2RL1 (Hsa)
- chil-24: marker via orthology, IEA based on CHI3L1 (Hsa)
- T19C3.5: marker via orthology, IEA based on LBP (Hsa)
- unc-38: implicated via orthology, IEA based on CHRNA3 (Hsa), CHRNA5 (Hsa); IEA based on CHRNA3 (Hsa)
- nmr-2: implicated via orthology, IEA based on GRIN2B (Hsa)
- C55C3.1: marker via orthology, IEA based on LBP (Hsa)
- chil-23 (GH18 domain-containing protein): marker via orthology, IEA based on CHI3L1 (Hsa)
- gsr-1: implicated via orthology, IEA based on GSR (Hsa)
- cyp-36A1: implicated via orthology, IEA based on CYP2R1 (Hsa); IEA based on CYP2E1 (Hsa)
- trpa-1: implicated via orthology, IEA based on TRPA1 (Hsa)
- ama-1: implicated via orthology, IEA based on POLR2A (Hsa)
- gst-1: implicated via orthology, IEA based on GSTP1 (Hsa)
- cyp-33D3: implicated via orthology, IEA based on CYP2E1 (Hsa); IEA based on CYP2R1 (Hsa)
- rtel-1: implicated via orthology, IEA based on RTEL1 (Hsa)
- hda-3: marker via orthology, IEA based on Hdac2 (Rno)
- cyp-35D1: implicated via orthology, IEA based on CYP2R1 (Hsa); IEA based on CYP2E1 (Hsa)
- cri-2: marker via orthology, IEA based on Timp1 (Rno)
- zmp-5: marker via orthology, IEA based on Mmp1 (Rno)
- fkb-6: implicated via orthology, IEA based on FKBP5 (Hsa)
- chil-13: marker via orthology, IEA based on CHI3L1 (Hsa)
- zmp-2: marker via orthology, IEA based on Mmp9 (Rno)
- poml-4: marker via orthology, IEA based on PON1 (Hsa)
- cyp-35B1: implicated via orthology, IEA based on CYP2R1 (Hsa); IEA based on CYP2E1 (Hsa)
- cht-1: implicated via orthology, IEA based on CHIT1 (Hsa) | marker via orthology, IEA based on CHI3L1 (Hsa), CHIT1 (Hsa)
- csp-3: marker via orthology, IEA based on Casp8 (Rno)
- F01G10.10: marker via orthology, IEA based on LBP (Hsa)
- cyp-34A2: implicated via orthology, IEA based on CYP2R1 (Hsa); IEA based on CYP2E1 (Hsa)
- T22F7.1: marker via orthology, IEA based on Slc22a5 (Rno)
- zmp-3: marker via orthology, IEA based on Mmp9 (Rno)
- glb-14: marker via orthology, IEA based on HBB (Hsa)
- sek-6: marker via orthology, IEA based on MAP2K4 (Hsa)
- acn-1: implicated via orthology, IEA based on ACE (Hsa)
- cyp-34A5: implicated via orthology, IEA based on CYP2R1 (Hsa); IEA based on CYP2E1 (Hsa)
- cyp-33C11: implicated via orthology, IEA based on CYP2R1 (Hsa); IEA based on CYP2E1 (Hsa)
- mrp-7: marker via orthology, IEA based on ABCC1 (Hsa)
- cyp-33C5: implicated via orthology, IEA based on CYP2R1 (Hsa); IEA based on CYP2E1 (Hsa)
- cyp-34A6: implicated via orthology, IEA based on CYP2E1 (Hsa); IEA based on CYP2R1 (Hsa)
- unc-63: implicated via orthology, IEA based on CHRNA5 (Hsa)
- cyp-34A1: implicated via orthology, IEA based on CYP2R1 (Hsa); IEA based on CYP2E1 (Hsa)
- acr-11: implicated via orthology, IEA based on CHRNA7 (Hsa)
- cyp-23A1: implicated via orthology, IEA based on CYP2R1 (Hsa); IEA based on CYP2E1 (Hsa)
- eat-2: implicated via orthology, IEA based on CHRNA7 (Hsa)
- cyp-33C1: implicated via orthology, IEA based on CYP2E1 (Hsa); IEA based on CYP2R1 (Hsa)
- skn-1: implicated via orthology, IEA based on NFE2L2 (Hsa) | marker via orthology, IEA based on Nfe2l2 (Rno)
- egl-13: implicated via orthology, IEA based on SOX5 (Hsa)
- cyp-33C3: implicated via orthology, IEA based on CYP2R1 (Hsa); IEA based on CYP2E1 (Hsa)
- cyp-33E2: implicated via orthology, IEA based on CYP2E1 (Hsa); IEA based on CYP2R1 (Hsa)
- acr-9: implicated via orthology, IEA based on CHRNA7 (Hsa)
- F25D1.3: marker via orthology, IEA based on IL17F (Hsa), Il17f (Rno)
- cyp-33C4: implicated via orthology, IEA based on CYP2E1 (Hsa); IEA based on CYP2R1 (Hsa)
- cyp-33C9: implicated via orthology, IEA based on CYP2R1 (Hsa); IEA based on CYP2E1 (Hsa)
- tag-120: marker via orthology, IEA based on Faim2 (Rno)
- oct-2: marker via orthology, IEA based on Slc22a4 (Rno), Slc22a5 (Rno)
- gst-25: implicated via orthology, IEA based on GSTP1 (Hsa)
- mec-6: marker via orthology, IEA based on PON1 (Hsa)
- mod-5: implicated via orthology, IEA based on SLC6A4 (Hsa)
- chil-8: marker via orthology, IEA based on CHI3L1 (Hsa)
- egrh-1: marker via orthology, IEA based on EGR1 (Hsa)
- acr-19 (AcetylCholine Receptor): implicated via orthology, IEA based on CHRNA7 (Hsa)
- cyp-34A8: implicated via orthology, IEA based on CYP2R1 (Hsa); IEA based on CYP2E1 (Hsa)
- lrp-2: implicated via orthology, IEA based on LRP1B (Hsa)
- cyp-35B2: implicated via orthology, IEA based on CYP2R1 (Hsa); IEA based on CYP2E1 (Hsa)
- Y45G12C.3: implicated via orthology, IEA based on GSTP1 (Hsa)
- ctl-3: marker via orthology, IEA based on CAT (Hsa)
- cyp-33B1: implicated via orthology, IEA based on CYP2R1 (Hsa); IEA based on CYP2E1 (Hsa)
- pde-4: implicated via orthology, IEA based on PDE4D (Hsa)
- mkk-4: marker via orthology, IEA based on MAP2K4 (Hsa)
- W01A11.1: implicated via orthology, IEA based on EPHX1 (Hsa)
- acr-14: implicated via orthology, IEA based on CHRNA7 (Hsa)
- cyp-34A9: implicated via orthology, IEA based on CYP2E1 (Hsa); IEA based on CYP2R1 (Hsa)
- ver-4: marker via orthology, IEA based on FLT1 (Hsa), KDR (Hsa)
- ced-9: marker via orthology, IEA based on BCL2L1 (Hsa)
- glb-34: marker via orthology, IEA based on HBB (Hsa)
- skpo-1: marker via orthology, IEA based on Mpo (Rno); IEA based on MPO (Hsa)
- sma-4 (Dwarfin sma-4;MH2 domain-containing protein): marker via orthology, IEA based on Smad4 (Rno)
- gar-3 (Muscarinic acetylcholine receptor gar-3): implicated via orthology, IEA based on CHRM3 (Hsa)
- chil-17 (GH18 domain-containing protein): marker via orthology, IEA based on CHI3L1 (Hsa)
- cyp-33A1: implicated via orthology, IEA based on CYP2R1 (Hsa); IEA based on CYP2E1 (Hsa)
- chil-15: marker via orthology, IEA based on CHI3L1 (Hsa)
- F23F12.3: marker via orthology, IEA based on Slc22a4 (Rno)

Further genes annotated to more specific terms (9):
- fut-8 (Alpha-(1,6)-fucosyltransferase)
- gcs-1 (Glutamate--cysteine ligase)
- jun-1 (BZIP domain-containing protein;Transcription factor jun-1)
- klo-1 (Glycoside hydrolase family 1 protein)
- klo-2 (Glycoside hydrolase family 1 protein)
- mus-81 (Crossover junction endonuclease MUS81)
- pat-3 (Integrin beta pat-3)
- T13H5.8 (Lipid scramblase CLPTM1L)
- tol-1 (TIR domain-containing protein)
